Organism: Nakaseomyces glabratus CBS 138
Source: Gene Ontology annotations
Aspect: molecular function
Evidence codes: IEA electronic annotation

Genes annotated directly (1):
- CAGL0B03553g: enables, IEA

Further genes annotated to more specific terms (1):
CAGL0G00418g

GO term: transcription factor binding
Binding to a transcription factor, a protein required to initiate or regulate transcription.
Identifier: GO:0008134
Synonyms: TF binding
Parent terms: is a protein binding
Child terms with annotated genes: general transcription initiation factor binding (1)
